# fatty-acyl-CoA binding

Organism: Macaca mulatta
Source: Gene Ontology annotations
Aspect: molecular function
Evidence codes: IBA biological aspect of ancestor; IEA electronic annotation

Binding to a fatty-acyl-CoA, any derivative of coenzyme A in which the sulfhydryl group is in thiolester linkage with a fatty acyl group.

Genes annotated directly (4):
- ACADVL (acyl-CoA dehydrogenase very long chain): enables, IBA
- GCDH (glutaryl-CoA dehydrogenase): enables, IBA
- ACBD7 (acyl-CoA binding domain containing 7): enables, IEA; IBA
- ACBD6 (acyl-CoA binding domain containing 6): enables, IEA; IBA

Genes annotated directly: enables, IBA; IEA (7):
- A0A5F7ZY74
- A0A5F8AIM9
- ACBD4 (acyl-CoA binding domain containing 4)
- ACBD5 (acyl-CoA binding domain containing 5)
- DBI (diazepam binding inhibitor, acyl-CoA binding protein)
- SOAT1 (sterol O-acyltransferase 1)
- SOAT2 (sterol O-acyltransferase 2)

Genes annotated directly: enables, IEA (5):
- ACBD3 (acyl-CoA binding domain containing 3)
- ACOT7 (acyl-CoA thioesterase 7)
- DCLRE1C (DNA cross-link repair 1C)
- ECI2 (enoyl-CoA delta isomerase 2)
- SCP2 (sterol carrier protein 2)

Further genes annotated to more specific terms (1):
PNPLA3

Identifier: GO:0000062
Synonyms: fatty-acyl-coenzyme A binding
Parent terms: is a acyl-CoA binding; is a fatty acid derivative binding
Child terms with annotated genes: long-chain fatty acyl-CoA binding (3)
